# CD8+ T cell, Bile duct, Cholangiocarcinoma

Organism: Homo sapiens
Source: CellMarker 2.0
Tissue: Bile duct
Condition: Cholangiocarcinoma

Marker genes (19):
- GZMB (granzyme B): experiment (PMID 33841428)
- CD8B (CD8 subunit beta): experiment (PMID 33841428)
- CD3D (CD3 delta subunit of T-cell receptor complex): experiment (PMID 33841428)
- IL14R: experiment (PMID 33841428)
- PRF4: experiment (PMID 33841428)
- PRF6: experiment (PMID 33841428)
- PRF9: experiment (PMID 33841428)
- CD69 (CD69 molecule): experiment (PMID 33841428)
- TOP2A (DNA topoisomerase II alpha): experiment (PMID 33841428)
- IL12R: experiment (PMID 33841428)
- GZMK (granzyme K): experiment (PMID 33841428)
- LAIR2 (leukocyte associated immunoglobulin like receptor 2): experiment (PMID 33841428)
- CD8A (CD8 subunit alpha): experiment (PMID 33841428)
- IFNG (interferon gamma): experiment (PMID 33841428)
- IL10RA (interleukin 10 receptor subunit alpha): reported as IL10R; experiment (PMID 33841428)
- GZMH (granzyme H): experiment (PMID 33841428)
- LAG3 (lymphocyte activating 3): experiment (PMID 33841428)
- MKI67 (marker of proliferation Ki-67): experiment (PMID 33841428)
- GZMA (granzyme A): experiment (PMID 33841428)

Cell Ontology: CL:0000625
Papers: PNOC Expressed by B Cells in Cholangiocarcinoma Was Survival Related and LAIR2 Could Be a T Cell Exhaustion Biomarker in Tumor Microenvironment: Characterization of Immune Microenvironment Combining Single-Cell and Bulk Sequencing Technology. Frontiers in immunology 2021 (PMID 33841428)
